Set: iodoquinol CTD 00005833
Species: Homo sapiens
Database: Enrichr library DSigDB
Set type: genes related to a drug: targets, kinase assay hits, perturbation signatures and literature links
Resource: http://tanlab.ucdenver.edu/DSigDB/DSigDBv1.0/

Genes (27):
AHR ARNT EHMT2 ESR1 GSTP1 HIF1A HSP90AA1 IDH1 KDM4A KDM4E MDM2 MDM4 NLRP3 NOD1 NOD2 NR3C1 PAX8 PLA2G7 PPARG RBBP8 SIX1 SLC12A5 TACC3 TDP1 TNF
TP53 VDR
